GOCC_U6ATAC_SNRNP
Mus musculus, MSigDB 2026.2.Mm, GO cellular component

U6atac snRNP

Exact source: GO:0005691

Members (27):
- Gm22031 (predicted gene, 22031)
- Gm22105 (predicted gene, 22105)
- Gm22534 (predicted gene, 22534)
- Gm22713 (predicted gene, 22713)
- Gm23031 (predicted gene, 23031)
- Gm23109 (predicted gene, 23109)
- Gm23226 (predicted gene, 23226)
- Gm23336 (predicted gene, 23336)
- Gm23441 (predicted gene, 23441)
- Gm23494 (predicted gene, 23494)
- Gm23664 (predicted gene, 23664)
- Gm23879 (predicted gene, 23879)
- Gm24274 (predicted gene, 24274)
- Gm24831 (predicted gene, 24831)
- Gm24833 (predicted gene, 24833)
- Gm24922 (predicted gene, 24922)
- Gm24940 (predicted gene, 24940)
- Gm25309 (predicted gene, 25309)
- Gm25338 (predicted gene, 25338)
- Gm25541 (predicted gene, 25541)
- Gm25542 (predicted gene, 25542)
- Gm26007 (predicted gene, 26007)
- Gm26044 (predicted gene, 26044)
- Gm26249 (predicted gene, 26249)
- Gm26357 (predicted gene, 26357)
- Gm26473 (predicted gene, 26473)
- Sart3 (squamous cell carcinoma antigen recognized by T cells 3)
